medial cortical node
Candida parapsilosis CDC317, Gene Ontology annotations

A component of the cell division site that contains the mid1, cdr2, wee1, klp8, and blt1 proteins, and is involved in contractile ring localization. Medial cortical node complexes appear as cortical dots in the middle of the cell during interphase, and function to recruit other ring components in early mitosis.

Identifier: GO:0071341
Synonyms: mid1p medial cortical dot; midsome
Parent terms: is a cellular anatomical structure; part of medial cortex
Child terms with annotated genes: Cdr2 medial cortical node complex (1)
Aspect: cellular component
Evidence codes: IEA electronic annotation

Genes annotated directly: located in, IEA (7):
- MLC1 (Mlc1p)
- IQG1 (Iqg1p)
- HOF1 (formin-binding protein)
- SEC2 (guanine nucleotide exchange factor)
- GIN4 (protein kinase)
- MYO1 (myosin 1)
- BNI1 (formin)
